Gene group: SWI/SNF related BAF chromatin remodeling complexes
Species: Homo sapiens
Database: HGNC gene groups
Identifier: HGNC group 2091
Parent terms: subgroup of ATP-dependent chromatin remodeling complexes
Child terms with annotated genes: BAF complex subunits (26); PBAF complex subunits (15); GBAF complex subunits (13)

BAF complex subunits (26):
- ACTB (actin beta)
- ACTL6A (actin like 6A)
- ACTL6B (actin like 6B)
- ARID1A (AT-rich interaction domain 1A)
- ARID1B (AT-rich interaction domain 1B)
- BCL11A (BCL11 transcription factor A)
- BCL11B (BCL11 transcription factor B)
- BCL7A (BAF chromatin remodeling complex subunit BCL7A)
- BCL7B (BAF chromatin remodeling complex subunit BCL7B)
- BCL7C (BAF chromatin remodeling complex subunit BCL7C)
- BRD9 (bromodomain containing 9)
- DPF1 (double PHD fingers 1)
- DPF2 (double PHD fingers 2)
- DPF3 (double PHD fingers 3)
- PHF10 (PHD finger protein 10)
- SMARCA2 (SWI/SNF related BAF chromatin remodeling complex subunit ATPase 2)
- SMARCA4 (SWI/SNF related BAF chromatin remodeling complex subunit ATPase 4)
- SMARCB1 (SWI/SNF related BAF chromatin remodeling complex subunit B1)
- SMARCC1 (SWI/SNF related BAF chromatin remodeling complex subunit C1)
- SMARCC2 (SWI/SNF related BAF chromatin remodeling complex subunit C2)
- SMARCD1 (SWI/SNF related BAF chromatin remodeling complex subunit D1)
- SMARCD2 (SWI/SNF related BAF chromatin remodeling complex subunit D2)
- SMARCD3 (SWI/SNF related BAF chromatin remodeling complex subunit D3)
- SMARCE1 (SWI/SNF related BAF chromatin remodeling complex subunit E1)
- SS18 (SS18 subunit of BAF chromatin remodeling complex)
- SS18L1 (SS18L1 subunit of BAF chromatin remodeling complex)

PBAF complex subunits (15):
- ACTB (actin beta)
- ARID2 (AT-rich interaction domain 2)
- ACTL6B (actin like 6B)
- SMARCD1 (SWI/SNF related BAF chromatin remodeling complex subunit D1)
- PBRM1 (polybromo 1)
- SMARCC1 (SWI/SNF related BAF chromatin remodeling complex subunit C1)
- SMARCA4 (SWI/SNF related BAF chromatin remodeling complex subunit ATPase 4)
- SMARCB1 (SWI/SNF related BAF chromatin remodeling complex subunit B1)
- BRD7 (bromodomain containing 7)
- SMARCD3 (SWI/SNF related BAF chromatin remodeling complex subunit D3)
- ACTL6A (actin like 6A)
- SMARCC2 (SWI/SNF related BAF chromatin remodeling complex subunit C2)
- SMARCE1 (SWI/SNF related BAF chromatin remodeling complex subunit E1)
- SMARCD2 (SWI/SNF related BAF chromatin remodeling complex subunit D2)
- PHF10 (PHD finger protein 10)

GBAF complex subunits (13):
SMARCD1 ACTL6B SS18 SMARCA2 BICRAL BRD9 ACTL6A BICRA SMARCD2 SMARCA4 SMARCD3 SMARCC1 ACTB
